microRNA set: NKPD1
Species: Homo sapiens
Database: miEAA, miRTarBase mature

microRNAs (28):
hsa-miR-197-3p, hsa-miR-5698, hsa-miR-3652, hsa-miR-5691, hsa-miR-6837-3p, hsa-miR-143-5p, hsa-miR-504-3p, hsa-miR-593-5p, hsa-miR-8057, hsa-miR-6499-3p, hsa-miR-6754-3p, hsa-miR-4514, hsa-miR-122-5p, hsa-miR-4692, hsa-miR-3194-3p, hsa-miR-4430, hsa-miR-891a-3p, hsa-miR-759, hsa-miR-1207-5p, hsa-miR-4660, hsa-miR-6805-3p, hsa-miR-6515-3p, hsa-miR-412-3p, hsa-miR-5693, hsa-miR-4763-3p,
hsa-miR-3135b, hsa-miR-7150, hsa-miR-4736
